Organism: Homo sapiens
Source: Harmonizome dataset PFOCR Pathway Figure Associations 2024
Set type: pathway
Association: protein-pathway associations extracted from figures in published literature
Measurement: association by literature curation

Genes (26):
IL18R1, NCR1, CD44, DIRAS3, CD80, TRAF2, FOXP1, MTSS1, IL2RA, LTA, DAB2, IRF1, HMGA1, CXCR3, B2M, GZMM, MAX, PSEN2, FCRLA, PRKCH, ATF2, EOMES, GHR, APP, HMGCR,
ELK1

Gene set: PMC3245506__F3
Network of differentially expressed genes in transgenics at 2 months (parametric and nonparametric approaches) (Pathway Figure Optical Character Recognition, )
Study: PMC3245506
Link: https://pfocr.wikipathways.org/figures/PMC3245506__F3.html
